Gene list: phosphatidylglycerol acyl-chain remodeling
Species: Homo sapiens
Database: Harmonizome dataset GO Biological Process Annotations 2023
Description: Remodeling the acyl chains of phosphatidylglycerol, through sequential deacylation and re-acylation reactions, to generate phosphatidylglycerol containing different types of fatty acid acyl chains. (Gene Ontology, GO_0036148)
Link: http://amigo.geneontology.org/amigo/term/GO_0036148
Set type: biological process
Association: gene-biological process associations from curated gene annotations
Measurement: association by literature curation

Genes (9):
LPGAT1, PLA2G4D, PLA2G4F, CRLS1, LPCAT1, PLA2G2F, PLA2G4B, SERAC1, MBOAT2
